Lung NCI-H522 BTO:0003536 NCIH522 NCI60
Homo sapiens, Enrichr library ProteomicsDB 2020

Set type: proteins with high abundance in a cell line or tissue by mass spectrometry
Resource: https://www.proteomicsdb.org/

Genes (290):
ABI2, ABL2, ACOT13, ACOT7, ACOX1, ADAT1, AFF4, AHDC1, AHSG, ALDH1A1, ANAPC16, ANGEL2, ANKRD40, ANXA1, APBB2, APOBEC3B, ARB2A, ARF5, ARHGAP39, ARHGDIA, AS3MT, ASRGL1, BARD1, BCAS3, BCOR,
BOLA2B, BRPF3, BTBD2, BZW2, C1orf122, C5orf24, CAMSAP2, CAND2, CAP2, CASZ1, CBFA2T2, CBX1, CCDC82, CCDC85C, CCNK, CCS, CDK5RAP2, CDR2L, CELF1, CEP164, CFL2, CHAC2, CHN1, CLSPN, CNOT4,
COL14A1, COL5A2, CRMP1, CSNK2B, CSPP1, CTIF, CWC25, DBN1, DCAF16, DCAF6, DCPS, DDAH1, DDAH2, DDX39B, DEPTOR, DHX35, DPYSL4, DTD2, DVL3, DYNC1I2, DYNC1LI1, E2F3, EIF4EBP2, EIF5, ELOF1,
ENAH, EPC1, EVI5, FAAP100, FAIM, FAM168A, FAM50A, FBXO11, FCER1G, FKBP3, FKBP5, FOXP1, FSD1, GAMT, GCFC2, GLO1, GLRX5, GORAB, GPSM1, GRIPAP1, GSTO1, GTF2H5, GTF2IRD1, HAPLN1, HEBP1,
HEXIM1, HLCS, HMG20B, HNRNPA2B1, HNRNPC, HNRNPLL, HNRNPU, HS1BP3, HSPA4, INA, ITGB8, KBTBD4, KDM6A, KIF1A, LARP6, LATS1, LDB1, LMTK2, LRRC20, LRRC58, LUZP1, LYPLA2, LYST, MACF1, MACROH2A2,
MAK16, MANSC1, MAPK14, MAPT, MAT2A, MDK, MED29, METAP2, MGRN1, MID1, MLLT11, MLLT6, MPLKIP, MSRB3, MTAP, MTPN, NACA, NAP1L4, NAV1, NDEL1, NEDD8, NFAT5, NFIB, NKIRAS2, NONO,
NPM3, NRBF2, NUCLEOLIN, NUP43, OCRL, OGFRL1, OSBPL10, OSBPL1A, PACS2, PCGF3, PDAP1, PDGFC, PECR, PEX19, PFDN1, PFDN4, PFDN5, PHF12, PHF21A, PHYH, PJA1, PLA2G15, PLXNA2, PMM1, PNPLA2,
POGK, POLI, POLR1H, PPA1, PPDPF, PPIA, PPIL1, PPIL3, PPP1R11, PPP2R1A, PPP4R2, PRDX1, PRKAG2, PSMB4, PSMC3IP, PTMA, PTMS, PTRHD1, PUS3, RASSF7, RBBP4, RBM4B, RBMX, RBP1, RERE,
REST, RFXANK, RGL2, RIPK1, RNF7, RP9, RPL18, RPL19, RPL26, RPL29, RPL3, RPL32, RPS11, RPS27, RPS27A, RPS28, RRAGA, SEMA3C, SENP6, SEPTIN3, SERBP1, SET, SGF29, SIK2, SMS,
SNRNP27, SNRPD2, SNX14, SOD1, SOWAHC, SPECC1L, SPIRE1, SREBF2, SRPK1, SRR, SRSF1, SRSF5, SRSF8, SSB, STARD13, STIP1, STMN2, STXBP4, SUMO1, SYAP1, TAF12, TAF15, TBC1D22B, TBCA, TBCD,
TBP, TBX3, TCEAL1, TCEAL4, TCP1, TIMCC, TNRC18, TNRC6C, TOM1L1, TP53I3, TPCN1, TPMT, TRERF1, TRIM65, TTC21B, TUBB2B, TUT4, TXN2, TYSND1, U2AF1, UBQLN4, UCHL1, USP40, VAT1, VGF,
VPS37C, VPS8, WDR47, WNK2, YBX1, YWHAE, YWHAQ, ZBTB2, ZFAND2B, ZFAND3, ZMYM4, ZNF185, ZNF24, ZNF280C, ZNF428
